HCC1806
Homo sapiens, Harmonizome dataset Sanger Dependency Map Cancer Cell Line Proteomics

Link: https://cellmodelpassports.sanger.ac.uk/passports/SIDM00875
Set type: cell line
Association: gene-cell line associations by differential expression of genes across cell lines
Measurement: protein expression by mass spectrometry

Higher abundance (100):
- AGPS (alkylglycerone phosphate synthase)
- AHCTF1 (AT-hook containing transcription factor 1)
- AKAP8 (A-kinase anchoring protein 8)
- ATL2 (atlastin GTPase 2)
- ATP1B3 (ATPase Na+/K+ transporting subunit beta 3)
- ATP2A2 (ATPase sarcoplasmic/endoplasmic reticulum Ca2+ transporting 2)
- BAIAP2 (BAR/IMD domain containing adaptor protein 2)
- BRAT1 (BRCA1 associated ATM activator 1)
- C1QBP (complement C1q binding protein)
- C8orf82 (chromosome 8 open reading frame 82)
- CALR (calreticulin)
- CAT (catalase)
- CDH3 (cadherin 3)
- CEBPZ (CCAAT enhancer binding protein zeta)
- CLN5 (CLN5 lysosomal BMP synthase)
- COL17A1 (collagen type XVII alpha 1 chain)
- CTDSPL2 (CTD small phosphatase like 2)
- DHX29 (DExH-box helicase 29)
- DHX37 (DEAH-box helicase 37)
- DIAPH2 (diaphanous related formin 2)
- DLAT (dihydrolipoamide S-acetyltransferase)
- ECSIT (ECSIT signaling integrator)
- FANCI (FA complementation group I)
- FAR1 (fatty acyl-CoA reductase 1)
- GADD45GIP1 (GADD45G interacting protein 1)
- GFER (growth factor, augmenter of liver regeneration)
- GOLGA4 (golgin A4)
- GRSF1 (G-rich RNA sequence binding factor 1)
- GTF3C3 (general transcription factor IIIC subunit 3)
- HSP90B1 (heat shock protein 90 beta family member 1)
- HSPA5 (heat shock protein family A (Hsp70) member 5)
- HYOU1 (hypoxia up-regulated 1)
- ITGA6 (integrin subunit alpha 6)
- KIAA0040 (KIAA0040)
- KMT2B (lysine methyltransferase 2B)
- KRT14 (keratin 14)
- KRT5 (keratin 5)
- LIPA (lipase A, lysosomal acid type)
- LYRM4 (LYR motif containing 4)
- LZTFL1 (leucine zipper transcription factor like 1)
- MAN2B1 (mannosidase alpha class 2B member 1)
- MCUR1 (mitochondrial calcium uniporter regulator 1)
- MGME1 (mitochondrial genome maintenance exonuclease 1)
- MKI67 (marker of proliferation Ki-67)
- MPHOSPH10 (M-phase phosphoprotein 10)
- MRGBP (MRG domain binding protein)
- MRPL1 (mitochondrial ribosomal protein L1)
- MRPL50 (mitochondrial ribosomal protein L50)
- MRPS16 (mitochondrial ribosomal protein S16)
- MSL1 (MSL complex subunit 1)
- MUC16 (mucin 16, cell surface associated)
- MYO1B (myosin IB)
- NAT10 (N-acetyltransferase 10)
- NDUFAF7 (NADH:ubiquinone oxidoreductase complex assembly factor 7)
- NELFA (negative elongation factor complex member A)
- NEO1 (neogenin 1)
- NFS1 (NFS1 cysteine desulfurase)
- NUP153 (nucleoporin 153)
- ORC1 (origin recognition complex subunit 1)
- PACSIN3 (protein kinase C and casein kinase substrate in neurons 3)
- PAPOLG (poly(A) polymerase gamma)
- PDCD11 (programmed cell death 11)
- PDHX (pyruvate dehydrogenase complex component X)
- PDIA3 (protein disulfide isomerase family A member 3)
- PGAM5 (PGAM family member 5, mitochondrial serine/threonine protein phosphatase)
- PITRM1 (pitrilysin metallopeptidase 1)
- PLCH1 (phospholipase C eta 1)
- PREB (prolactin regulatory element binding)
- PSAP (prosaposin)
- RAB10 (RAB10, member RAS oncogene family)
- RAC1 (Rac family small GTPase 1)
- RACGAP1 (Rac GTPase activating protein 1)
- RALY (RALY heterogeneous nuclear ribonucleoprotein)
- RBM34 (RNA binding motif protein 34)
- RNF149 (ring finger protein 149)
- RRP8 (ribosomal RNA processing 8)
- RSF1 (remodeling and spacing factor 1)
- SCRIB (scribble planar cell polarity protein)
- SCUBE1 (signal peptide, CUB domain and EGF like domain containing 1)
- SIPA1 (signal-induced proliferation-associated 1)
- SLC1A5 (solute carrier family 1 member 5)
- SLC3A2 (solute carrier family 3 member 2)
- SLC7A5 (solute carrier family 7 member 5)
- SLN (sarcolipin)
- SOX15 (SRY-box transcription factor 15)
- SVIP (small VCP interacting protein)
- SYAP1 (synapse associated protein 1)
- TIMM44 (translocase of inner mitochondrial membrane 44)
- TMEM214 (transmembrane protein 214)
- TOMM20 (translocase of outer mitochondrial membrane 20)
- TPR (translocated promoter region, nuclear basket protein)
- TRIM28 (tripartite motif containing 28)
- TRMT10C (tRNA methyltransferase 10C, mitochondrial RNase P subunit)
- TSC2 (TSC complex subunit 2)
- TXLNG (taxilin gamma)
- UROS (uroporphyrinogen III synthase)
- YARS2 (tyrosyl-tRNA synthetase 2)
- ZCCHC8 (zinc finger CCHC-type containing 8)
- ZDHHC5 (zDHHC palmitoyltransferase 5)
- ZNF292 (zinc finger protein 292)

Lower abundance (97):
- MMP3 (matrix metallopeptidase 3)
- UBXN1 (UBX domain protein 1)
- SH3BGRL2 (SH3 domain binding glutamate rich protein like 2)
- AFG2A (AAA ATPase AFG2A)
- DHX38 (DEAH-box helicase 38)
- TTC4 (tetratricopeptide repeat domain 4)
- C3 (complement C3)
- DHX36 (DEAH-box helicase 36)
- CAMKV (CaM kinase like vesicle associated)
- GMFB (glia maturation factor beta)
- ATOX1 (antioxidant 1 copper chaperone)
- ADD2 (adducin 2)
- A2ML1 (alpha-2-macroglobulin like 1)
- SPATS2 (spermatogenesis associated serine rich 2)
- ITGB5 (integrin subunit beta 5)
- TRBV7-1 (T cell receptor beta variable 7-1 (non-functional))
- PIN1 (peptidylprolyl cis/trans isomerase, NIMA-interacting 1)
- KIF2A (kinesin family member 2A)
- MAP2K2 (mitogen-activated protein kinase kinase 2)
- ATF2 (activating transcription factor 2)
- PSMD6 (proteasome 26S subunit, non-ATPase 6)
- MOCS1 (molybdenum cofactor synthesis 1)
- PHF10 (PHD finger protein 10)
- NELFCD (negative elongation factor complex member C/D)
- LARP1 (La ribonucleoprotein 1, translational regulator)
- RAF1 (Raf-1 proto-oncogene, serine/threonine kinase)
- RBM33 (RNA binding motif protein 33)
- HAT1 (histone acetyltransferase 1)
- PLAA (phospholipase A2 activating protein)
- PNRC1 (proline rich nuclear receptor coactivator 1)
- EPDR1 (ependymin related 1)
- GINS4 (GINS complex subunit 4)
- HSD17B4 (hydroxysteroid 17-beta dehydrogenase 4)
- OPTN (optineurin)
- MATN2 (matrilin 2)
- HCN2 (hyperpolarization activated cyclic nucleotide gated potassium and sodium channel 2)
- DUT (deoxyuridine triphosphatase)
- EIF3C (eukaryotic translation initiation factor 3 subunit C)
- UBE2R2 (ubiquitin conjugating enzyme E2 R2)
- EXOC5 (exocyst complex component 5)
- NAP1L4 (nucleosome assembly protein 1 like 4)
- DCTD (dCMP deaminase)
- SRC (SRC proto-oncogene, non-receptor tyrosine kinase)
- CTBP1 (C-terminal binding protein 1)
- GIT2 (GIT ArfGAP 2)
- UBQLN4 (ubiquilin 4)
- SVIL (supervillin)
- GLOD4 (glyoxalase domain containing 4)
- MSK32
- USP39 (ubiquitin specific peptidase 39)
- CBL (Cbl proto-oncogene)
- MAPK3 (mitogen-activated protein kinase 3)
- PARD6B (par-6 family cell polarity regulator beta)
- ATXN2 (ataxin 2)
- MST1R (macrophage stimulating 1 receptor)
- TTC27 (tetratricopeptide repeat domain 27)
- KIAA0586 (KIAA0586)
- EPB41L2 (erythrocyte membrane protein band 4.1 like 2)
- TSSC4 (tumor suppressing subtransferable candidate 4)
- PHPT1 (phosphohistidine phosphatase 1)
- CCS (copper chaperone for superoxide dismutase)
- COPS2 (COP9 signalosome subunit 2)
- IRF3 (interferon regulatory factor 3)
- TRAPPC1 (trafficking protein particle complex subunit 1)
- TP53RK (TP53 regulating kinase)
- OTUD4 (OTU deubiquitinase 4)
- MBLAC2 (metallo-beta-lactamase domain containing 2)
- COA4 (cytochrome c oxidase assembly factor 4 homolog)
- PGLS (6-phosphogluconolactonase)
- GMPPB (GDP-mannose pyrophosphorylase B)
- TCIRG1 (T cell immune regulator 1, ATPase H+ transporting V0 subunit a3)
- MAP4 (microtubule associated protein 4)
- SRI (sorcin)
- TTF2 (transcription termination factor 2)
- CDK9 (cyclin dependent kinase 9)
- RTTN (rotatin)
- UFC1 (ubiquitin-fold modifier conjugating enzyme 1)
- UBA3 (ubiquitin like modifier activating enzyme 3)
- RPS6KA3 (ribosomal protein S6 kinase A3)
- CLASP2 (cytoplasmic linker associated protein 2)
- AP3M1 (adaptor related protein complex 3 subunit mu 1)
- ALG13 (ALG13 UDP-N-acetylglucosaminyltransferase subunit)
- DYNLL1P7 (dynein light chain LC8-type 1 pseudogene 7)
- SUGP1 (SURP and G-patch domain containing 1)
- SMURF1 (SMAD specific E3 ubiquitin protein ligase 1)
- GPR45 (G protein-coupled receptor 45)
- CAPNS1 (calpain small subunit 1)
- SKIC3 (SKI3 subunit of superkiller complex)
- NUDT16 (nudix hydrolase 16)
- DSN1 (DSN1 component of MIS12 kinetochore complex)
- RPIA (ribose 5-phosphate isomerase A)
- CNDP2 (carnosine dipeptidase 2)
- NLGN1 (neuroligin 1)
- CASP6 (caspase 6)
- ROCK1 (Rho associated coiled-coil containing protein kinase 1)
- ATP6V1C1 (ATPase H+ transporting V1 subunit C1)
- PPAT (phosphoribosyl pyrophosphate amidotransferase)
